Organism: Homo sapiens
Source: Enrichr library Rummagene signatures
Set type: gene sets mined from supplementary tables of open-access papers
Resource: https://rummagene.com/

Labelled up (1059):
ATP6V1E1, TXNDC5, GABARAPL2, DBN1, TXNDC12, CDV3, TMED7-TICAM2, PURB, NIFK, NRBF2, SEC31A, PAWR, PLOD2, RABEP1, RAB11B, NUDT9, USP15, FAM114A1, CDC37, RBM39, HERPUD1, NPEPPS, MAP4, PLOD1, COPB2,
HSPA13, SFPQ, GLRX3, APOL2, CDKN1A, TWF2, MRPS34, SRP72, OTUB1, YWHAG, ADPRS, ARMC6, STRAP, EIF2A, RAI14, CALM3, UGGT1, FHOD1, S100A13, COL7A1, PYHIN1, GMPPA, MYL12A, ITGA11, LAP3,
PPP2R2A, KLC2, DDX5, G3BP1, PXDN, PDLIM2, CHMP5, ATP6V1F, CCT2, ASCC2, PRP4K, FGF2, NACA, ABCF2-H2BK1, RAP1GDS1, AKR1C1, ARFIP1, GSTO1, PCMT1, IRGQ, PSMA6, EIF1AD, FKBP10, BGN, REEP5,
U2SURP, CTIF, PCK2, BSG, VAPB, ARHGAP1, COL3A1, UBAP2, ERP44, LAMA1, PPP1R2, PDIA3, ETFA, BET1L, SGTA, SRP9, GMFB, ZFP36L1, ARFGAP3, SDC4, MAP1LC3B2, GOSR1, NME1, SBDS, EIF5AL1,
STAM, HYI, BCAP31, KPNA2, PEX5, METAP2, MTHFD1L, UBE2N, SEC22B, RPL6, COL16A1, FBN1, ALDOC, SPARC, DPYSL3, TPM1, ATRIP, OXSR1, GNAQ, ABRAXAS2, GLS, PRR14L, RPS6, PSMB7, CDC42EP3,
ABCE1, RPL26, LRP10, RPS12, DYNLL1, PGM1, ECH1, CDH2, DNAJA2, AKR1C4, YKT6, PLS3, SH3PXD2A, TMEM263, NDUFS4, P3H1, HSPA5, EEF2, TOM1L2, NOMO1, GRWD1, NIPSNAP1, BPGM, NR5A2, GOLGA4,
DCTN1, RRP15, RPL31, CLIP1, PSMC4, FHL3, TMED9, PEA15, RPL23, POLR2H, PSMD4, DNAJB1, CCDC86, LEMD2, EIF4B, ERC1, LIMA1, FKBP14, COMMD1, VAPA, DRAP1, ALDOA, ZC3HAV1, VASN, STRN4,
PDCD6IP, TAX1BP3, DYNC1LI1, PRKAR1A, SLMAP, RANGAP1, LRPPRC, RPL14, SZRD1, RAB21, VPS25, RECQL, ATP6V1G3, SRP54, RPL22L1, XPNPEP1, RRP1, TAGLN, GSTM1, YIPF5, IPO7, RPS2, ATAD1, PFDN2, ALDH1L2,
EZR, CCDC50, EEF1A1, GIGYF1, UFD1, FKBP3, SLC1A4, PSPH, HMGA1, ARHGEF1, P3H4, SLC29A1, NME2P1, ACP1, RNF114, HSPA4, UBE2R2, SDF2L1, ITGA1, MCFD2, PPM1G, COG2, RPAP3, ARF4, EIF5A2,
PPP1R14B, CALD1, NUFIP2, SERPINH1, TMED4, FNTA, SPCS2, TLN2, PDAP1, PGLS, BLVRB, KHDRBS1, PTK7, AARS1, DSTN, SSR4, GAPDH, MNDA, SRSF3, ACTBL2, FAF2, HIP1, MAGED2, TMED1, ACIN1,
TPT1, GLG1, IQCM, PPP4R3A, HSP90B2P, IAH1, CTPS1, CLCN5, KPNA3, NHP2, ATXN2L, CSRP1, GARS1, TMF1, LARP1, PRDX5, GOSR2, EBNA1BP2, APOL1, SNU13, ANXA5, ACTN1, CNPY3, PSMD13, ATL3,
RPL37AP8, PALLD, GOLGA1, LSM14A, SPATS2L, CD2AP, ITGB5, PGK1, RPS19, SUGT1, SLC39A7, EEF1G, LRP1, UBQLN4, SRPRA, VCAN, HSPH1, M6PR, BTN2A3P, SPECC1L, CCT5, SARS1, CNN1, DNM2, SSR3,
UTP14C, PRPS1, HNRNPA0, TXNDC9, SYAP1, LMCD1, HSP90B1, VCL, SEC61B, RFLNB, PAF1, POLR2E, CEP170, CDKN2A, GFUS, RPL37A, RPS5, EIF3K, NTM, DCK, CHCHD6, DNAJB4, BUB3, HRAS, RUVBL2,
TTYH3, PYCR1, ESYT1, RPL22, KARS1, ZNF207, TRIM32, DPM1, EEF1A1P5, PSMA1, ABHD10, RBM14, CTNND1, YWHAB, REPS1, MTDH, SGCB, RAB1A, PICALM, GLO1, IPO5, EIF2S3, CKAP4, GIMAP6, PPIB,
EHBP1, COL1A2, GART, UTP14A, EIF3F, CDH6, COL6A3, PAIP1, FKBP2, MYL12B, GLIPR2, STX7, LRRC15, GPKOW, PDLIM3, HMGN2, BOD1L1, GOPC, TMEM9, COPB1, ATP6AP1, SEC63, CAPRIN1, ATP5PB, RRBP1,
DMAP1, PRRC2A, PSMB6, MSN, MESD, RPS27A, SDHB, GIGYF2, GIPC1, ARL1, RPL29, FAU, FKBP7, PPIL3, FAP, RPN2, TNS1, SIRPA, MYL6, BTN2A2, AVEN, NECTIN3, RBM3, EIF3H, CTTNBP2NL,
TMED10, AKR1C3, PPP3R1, PGRMC2, SNRPD2, CNOT9, GPALPP1, COPS4, JUNB, OLA1, PRSS33, SSR1, SYNCRIP, PSMC1, BLMH, CCDC88A, EFTUD2, CDC50A, UBE2Z, EPHB2, SRPRB, RAB3GAP1, TRAPPC3, COL1A1, MEMO1,
TSLIG3A, PSMD11, HSP90AA1, BTF3, ZEB1, PLCH1, EIF3B, THBS1, PDLIM7, YARS1, CWC15, PABPC3, SSU72, LSS, CCT4, HGH1, TCEA1, CORO2A, SEC24B, ZC3H15, TIMM44, SNRPF, TSC22D2, MBNL1, SEC13,
USP14, RPN1, ILK, HDAC1, CYP51A1, ARFGAP2, RSU1, CAND1, SGTB, CNN3, NLRP7, SERPINE2, CARS1, RNF185, PSME3IP1, HSP90AB1, RBM4, RAB6D, RPL18, COL6A2, CSDC2, MANF, LMAN1, RCN1, TMOD3,
UGDH, PDIA6, RPL15, SNX8, KIF5B, NDUFS6, AHCY, PDLIM5, PHB2, EMC7, GALNT2, OS9, STIP1, DVL2, RPS26P11, CHMP6, HSPA9, PALM2AKAP2, RHOG, NDUFAF4, ST13P4, MTHFD2, DNM1L, GALK1, CYCS,
P3H3, EIF4H, EIF1, CCDC43, PSMC3, MARS1, RASA1, RBMS1, GRPEL1, MPST, FLNB, CALU, AKR1C2, EIF4A3, COPZ1, SERBP1, NUCB1, CCDC8, PPP1R2P1, GSPT1, SPOPL, NLN, PWP1, CNN2, G3BP2,
EXOSC4, CCNE2, SMAP1, SNX1, PSMD9, PAFAH1B1, RPS13, PABPC4, LRRC59, AIMP1, MAP1LC3B, HGS, TAGLN2, SEC23A, PSMA3, DYNC1LI2, UBE2NL, LEO1, RPL32, ARCN1, IMPDH2, CCDC47, ARFGAP1, STARD3, IGBP1,
MAP2K1, ATXN2, DDX3X, FERMT2, OPTN, BZW2, TEX264, S100A11, RPL23A, NARS1, CASP3, USO1, SLC3A2, ISOC1, RABGEF1, UBA6, PCYT1A, AK1, LIMS1, NSMCE2, STX12, CCNDBP1, RDX, CTNNA1, GPX8,
EIF5, CHMP2A, STUB1, BSDC1, SRP19, UCHL1, RPS18, MBD2, SMTN, ILF3, RPL10A, TPP2, GOLPH3, ACLY, ENO2, EPRS1, NECTIN2, RAB2A, CZIB, HOOK3, UBE2V2, VARS1, PPM1A, DAG1, DNAH10,
VPS37C, VAMP2, SLC39A14, AMPH, LAMC1, GSTM5, MRPL48, NEDD8, EIF1AX, EIF2S1, BASP1, RAB6A, RPL4, ITGAV, GTPBP4, HBS1L, UFC1, POLR2C, AIMP2, PACSIN2, MYL9, CDC34, BTF3L4, SND1, UBA5,
PELO, THBS2, RPS21, GRSF1, BCAT1, SHMT2, ACP2, STIM1, NACAD, RPLP0, DNAJB11, FKBP1A, RPS20, CNOT12, PARVA, PFN1, MPZL1, ERP29, COX17, CDC42EP1, NHERF2, PSMC2, RPS3, LAMP1, WDR12,
MAPRE1, HMGCS1, RALA, MAP7D1, PIN4, CLCC1, STAU1, TUBA1A, UBE2J1, SF1, LGMN, EIF3J, ZPR1, GMPPB, FN1, WDR44, NOMO2, MSMO1, EEF1B2, CAP1, UPF1, RPSA, TGFB1, DNAJC3, PCDHB1,
PABPC1, PPP2R1B, UBFD1, PLXDC2, MYBBP1A, KLC1, DIAPH1, FUBP3, RPL12, ALDH18A1, RIC8A, CSNK2B, RTRAF, PRKAA1, SNX4, KTN1, FUBP1, DYNC1I2, SYNGR2, GCC2, SKP1, P4HA1, NUCLEOLIN, EIF4E, ZNF428,
RPS28, LDLR, P4HA2, TUBB3, ENO1, CANX, DDAH2, CLIC4, BCL10, SNX12, GOT1, EDF1, VPS37A, KRTCAP2, TUBB6, HMOX2, FAM50A, ZYX, SCAF11, DDX21, TNC, CTNNB1, SAR1B, TOM1, ARF3,
CUX1, UFM1, PLAA, NTMT1, UBE2A, ANXA7, TMEM59, PSMD2, ELOC, ENDOD1, EEA1, BNIP1, CMYA5, RPL26L1, PPP1R12A, RAB32, TOR1AIP2, RPL35A, DCTN5, HDLBP, TRAP1, HSP90AB3P, STK24, BCAN, SORBS3,
RPSA2, IGBP1C, SRM, RGS10, CCT6A, RAB18, SNX3, PSMA5, STK39, PPP1R2B, VASP, HSPB8, PGM3, TMED7, RTCB, PSMA2, PPP5C, UBXN1, USE1, TBL2, COPA, BID, ASNS, PRRC2C, LTBP2,
TFG, UBE2M, COPS8, NUCB2, RALY, PSMD7, TMED2, PRDX1, ELOB, CLTA, UPRT, NCSTN, EPS15L1, PAFAH1B2, MSRB3, PRKAR2A, HSPA8, ACOX1, FKBP11, PHGDH, PPP1R18, CFL1, P4HB, SAMM50, CBFB,
SNF8, SRP68, CCN2, GCN1, GFPT2, COL5A1, CEP41, SETD7, TPT1P8, NME2, RPL24, PRNP, PIN1, PRRC1, HABP4, NRDC, SEC24D, CLINT1, PDLIM4, COMMD8, DARS1, DUSP3, RPS10, LMO7, GCLM,
CEACAM21, DDOST, GOLGA5, BAK1, VTI1A, OCIAD1, SPAG17, ALDH1B1, KPNA6, UBA2, EIF1AY, YWHAH, YAF2, MYH9, ITGA5, SH3GL1, SELENOF, PPIA, SRA1, RPS26, PRDX4, SH3GLB1, PRDX6, YLPM1, UAP1,
PSMD8, PPP6R3, CLPTM1, ST13, FKBP1C, TMX1, BTN2A1, EIF5A, EMC2, TIPRL, PCBP2, PRRX1, PAK1, FHL2, AFF1, PSMC5, CRTAP, TNRC6B, MXRA7, RCC1, NAGK, ATOX1, ACSL3, CLASP1, COPS5,
TBCA, KPNA1, EVA1A, DENR, UFL1, NAPA, SORCS2, OR1M1, RTN3, TUBB2A, CCT7, SPATA18, EIF2S3B, SNAP23, NLRP2, EMC10, HERC4, EIF4G1, RPS14, EIF4A1, RPLP0P6, TRIP4, CMPK1, ST13P5, QARS1,
UBL5, RCN3, FKBP9, SPART, CCDC9, HNRNPAB, NAPG, PSMC6, SAR1A, PMM2, GOLM2, YBX1, IGFBP7, TSSC4, PDCL3, COL6A1, DDRGK1, DFFA, YBX3, TARS1, ADSS2, TJP1, PTMS, RSL1D1, RBM14-RBM4,
DAPK3, LNPK, PSME3, EIF5B, RPS25, UBE2K, EIF3G, RPS9, ARL2BP, GDI1, CCT8, PARK7, LASP1, RPL36, BICD1, DBNL, CRADD, EIF3A, ANXA2, SLC7A5, DLG1, ACBD3, GRB2, ACAA1, TPM2,
AKR1A1, HM13, STX18, RPL7A, HINT1, VTI1B, SERF2, COPG1, MRC2, TOX4, CLTB, LRRFIP1, PDGFRB, EIF2S2, TXNDC17, RAB23, RPS29, EPS15, TXNL1, REXO2, DNAJC9, ABCF2, PPP2R1A, LUZP1, PPP1R9B,
B4GALT5, RPL27A, PTGES3, CSRP2, ABCF1, DCUN1D1, CSPG4, SSB, COMMD4, IKBIP, CDK5RAP3, TSG101, RILPL1, STAM2, GFPT1, TPM4, PLOD3, NOMO3, GOLGA3, PURA, NPM3, ATG3, ARL3, BORCS5, NEXN,
RPL38, USP7, ACTN4, THRAP3, SERPINE1, FAM177A1, BPNT2, PPP3CA, SNW1, LRRC47, NAA10, AKT1S1, PSMB2, RAB6C, TBC1D10A, TGFBI, HSP90AA4P, COPE, GOLIM4, SPECC1, CHP1, NME1-NME2, COL5A2, CSDE1, RPL13,
APIP, HYOU1, AGPS, TGOLN2, NAP1L1, RPS4X, STX5, PXN, EIF6, PCBP1, PDCL, DDAH1, ETF1, PSAT1, LMAN2, RBMS2, GORASP2, HSPB7, PLIN3, NUDC, EEF1D, CALR, PROCR, ENG, HSPB1,
FSTL1, DDX1, TM9SF3, ANXA2P2, ITPA, IGF2R, YIPF4, FAM3C, CTHRC1

Gene list: PMC10132153-jciinsight-8-167566-s083.xlsx-Proteins-Up-Unnamed 2
Study: PMC10132153
